DMBT1 (Homo sapiens): relations recorded in MSigDB transcription factor motif sets

DMBT1 has its expression controlled by ETV4; GABPA; GABPB2; GFI1; HAND1; NF1.